# regulation of endocannabinoid signaling pathway (GO:2000124)

Organism: Homo sapiens
Source: miEAA, GO Annotations indirect mature

microRNAs (54):
hsa-miR-1251-3p, hsa-miR-1253, hsa-miR-1275, hsa-miR-142-3p, hsa-miR-149-3p, hsa-miR-1913, hsa-miR-205-5p, hsa-miR-302c-3p, hsa-miR-30c-5p, hsa-miR-3200-5p, hsa-miR-324-3p, hsa-miR-3665, hsa-miR-3908, hsa-miR-3942-5p, hsa-miR-4251, hsa-miR-4329, hsa-miR-4447, hsa-miR-4472, hsa-miR-4525, hsa-miR-4534, hsa-miR-4665-5p, hsa-miR-4688, hsa-miR-4703-5p, hsa-miR-4723-5p, hsa-miR-4728-5p,
hsa-miR-4733-5p, hsa-miR-4736, hsa-miR-4766-3p, hsa-miR-4786-3p, hsa-miR-486-3p, hsa-miR-5010-5p, hsa-miR-505-5p, hsa-miR-520f-3p, hsa-miR-5698, hsa-miR-624-3p, hsa-miR-625-5p, hsa-miR-6721-5p, hsa-miR-6728-3p, hsa-miR-6743-5p, hsa-miR-6761-5p, hsa-miR-6770-5p, hsa-miR-6785-5p, hsa-miR-6825-5p, hsa-miR-6870-5p, hsa-miR-6883-5p, hsa-miR-6886-3p, hsa-miR-7-5p, hsa-miR-7111-5p, hsa-miR-7151-5p, hsa-miR-7855-5p,
hsa-miR-8082, hsa-miR-92a-2-5p, hsa-miR-93-5p, hsa-miR-938
